# Small Second Pharyngeal Arch MP:0006344

Organism: Mus musculus
Source: Enrichr library MGI Mammalian Phenotype Level 4 2024
Set type: genes associated with a phenotype
Resource: http://www.informatics.jax.org/

Genes (12):
- Csnk2a1 (casein kinase 2, alpha 1 polypeptide)
- Edn1 (endothelin 1)
- Ednra (endothelin receptor type A)
- Efnb2 (ephrin B2)
- Fgfr1 (fibroblast growth factor receptor 1)
- Foxo1 (forkhead box O1)
- Hif1a (hypoxia inducible factor 1, alpha subunit)
- Hoxa1 (homeobox A1)
- Itgb1 (integrin beta 1 (fibronectin receptor beta))
- Tbx1 (T-box 1)
- Mapk7 (mitogen-activated protein kinase 7)
- Ptch1 (patched 1)
